Transcription factor: ZNF17 (zinc finger protein 17)
Species: Homo sapiens
Database: ChEA3 tissue library, brain
Content: genes co-expressed with the factor in samples of this tissue

Co-expressed genes (300):
RPL7P29 RP11-203L2.3 RP11-1006G14.3 HMGN1P12 RP11-14I2.2 ZNF638 NYAP2 XXBAC-B476C20.10 MTCO1P46 RPSAP41 REV3L ARFGEF1 VPS13B ZNF518A RP11-460N20.7 KLHL24 MYT1L ALMS1 AKT3 BLOC1S6 CCND2 RPAP2 CHD9 FAM241A CTTNBP2
PGAP1 ZEB2 OGA ANKRD36 NBEA ASTN2 CTD-2651C21.3 MIPOL1 WDPCP DPY19L2P1 KPNA5 DMD CDC42BPA LACTBL1 CEP170 XAF1 TRAPPC8 NSD3 FRK MED12L KRT8P48 ANKRD36BP2 TTN SMG1 NTRK3
FSIP2 TMEM45A TMEM212 ZNF780A TIGD1 SMG1P3 PCM1 ASB3 RPLP0P7 SFT2D2 PTPRD RP11-426K3.1 BIRC6 DOP1A ATP9B SMG1P1 KSR2 NEDD4 IFT70A LRRC7 JMJD1C MAP2 ATP8A2P2 ADGRB3 OR1N1
AC008072.1 ZSCAN30 CHM FRYL IFIT5 CYB5R4 RP11-651K21.1 CFLAR USP9Y TAOK1 SZT2 TRPS1 GOLGA2P3Y MTND4P1 TNIK RP11-117N2.2 MIPEPP2 PCDH11X EPHA6 DOCK7 RPL19P1 PSMB11 PPP6C MORC4 CLK4
TBC1D8B OFD1P5Y ZMYM2 RPL12P48 NAV3 FTO THUMPD1 ZNF619 SETD2 CCSER1 STXBP5 IMMP1LP3 CASP8AP2 EIF4E GRIA2 OGT B4GALNT2 CKAP5 TCAF2 CEP85L AL023806.1 KCNN2 PARP15 DOCK4 SHISA9
DGKI C4orf50 HNRNPA3P16 ZNF75D HYDIN2 PRSS46P CSMD1 CFAP69 KYNU SUB1 SNX18P3 CSMD3 LYST KCNE4 ABCA9 HERC1 UNC80 VPS13C EPG5 ADAM32 NNT ZDBF2 NOPCHAP1 ANKRD36C FOCAD
SULT1B1 LRP1B RPS3AP54 CCDC14 TMEM182 ACOX1 WDR5B HBS1L RBSN ZNF154 ZNF483 APOL4 HIPK3 DST ARHGEF12 CTD-3018O17.6 JMY CYSLTR1 SNTG1 RAPGEF2 FBXO15 MATR3 GS1-259H13.7 BAZ2B UBE3A
BRIP1 RPS15AP32 FAM228B PM20D1 VPS13A ATM RP11-526A4.1 ZBTB44 TRIP11 ACOT11 MKRN1 RALGAPA1 MACF1 COLEC10 FER STON2 PARGP1 PJA2 UBR2 MYCBP2 UBR5 ATP10B GPHRB ALPK1 DZIP3
PHIP ZNF471 CYCSP4 KLHL28 SYNE1 ANKRD28 ANKRD20A19P TEX35 DNAJC10 SNX13 RELCH MEIKIN ANK2 REXO1L1P SHANK2 IGFL4 ABCB7 NRXN1 PPP1R9A DDX6 FUT9 TMEM232 TBC1D8 KIDINS220 CLASP2
LDHAL6CP MPPED2 WDFY3 LMO7 EIF4HP2 HTN1 MYORG AC011155.1 FAM171B GRIA3 VPS45 CTC-250P20.2 GXYLT1P3 KANSL1L ORC4 RIMKLB CLN5 SOD2 KALRN CHD6 RANBP17 POTEC KIAA1328 MDN1 KCNV1
PIK3CA GADL1 MPDZ ARHGAP5 AP000769.1 ABCA6 UHRF2 IL1RAPL1 ACSM2A RP11-749H20.3 RB1CC1 NFAT5 PCDH9 ZNF532 RYR2 CAMSAP2 ARHGAP21 INTU BMS1P1 NDC80 MAGI2 RDH16 AGK TVP23C USP33
NR2C2 UBA6 DMXL2 RFX3 SACS FNIP1 ZNF736 OSBPL10 ODF2L CCSAP PCNX1 CTD-2372A4.1 CCDC144A CENPC ABCC9 CFAP54 SMG1P2 UGGT2 CACNA2D3 CAPS2 NBAS TRPM7 UNC79 PUS7L RGPD6
